# L-NOREPINEPHRINE

Organism: Homo sapiens
Source: Harmonizome dataset DGIdb Drug Targets 2026
Set type: drug
Association: protein-drug associations by data aggregation and curation
Measurement: association by data aggregation

Genes (8):
CBFB, RUNX1, BLM, RECQL, APEX1, POLK, KDM4E, KDM4A

Link: https://dgidb.org/results?searchType=drug&searchTerms=L-NOREPINEPHRINE
